Set: Graves Disease
Species: Homo sapiens
Database: Harmonizome dataset CTD Gene-Disease Associations
Description: An autoimmune disease of endocrine system that involves production of excessive amount of thyroid hormones, located_in thyroid gland. (Human Disease Ontology, DOID_12361)
Link: http://ctdbase.org/detail.go?type=disease&acc=MESH:D006111
Set type: disease
Association: gene-disease associations by manual literature curation
Measurement: association by literature curation

Genes (12):
GRD2, B3GNT2, ARID5B, TSHR, IFIH1, CTLA4, RNASET2, PTPN22, FCRL3, GRDX, GRD1, GC
